# small prevertebral sympathetic ganglia

Organism: Mus musculus
Source: Mouse Genome Informatics, Mammalian Phenotype annotations of single-gene genotypes

decreased size of the sympathetic ganglia located in front of the vertebral column and are associated with the major branches of the abdominal aorta; these include the celiac, aorticorenal, superior and inferior mesenteric ganglia

Genes whose perturbation gives this phenotype (1):
- Sh3pxd2a (SH3 and PX domains 2A): Sh3pxd2a<tm1b(EUCOMM)Wtsi>/Sh3pxd2a<tm1b(EUCOMM)Wtsi>

Identifier: MP:0013923
Synonyms: decreased prevertebral ganglion size; reduced prevertebral ganglion size
Parent terms: is a abnormal prevertebral ganglion morphology
